microRNA set: SLC35F1
Species: Homo sapiens
Database: miEAA, NPInter mature

microRNAs (37):
hsa-miR-4261 hsa-miR-181c-3p hsa-miR-16-2-3p hsa-miR-19a-3p hsa-miR-195-3p hsa-miR-889-3p hsa-miR-320c hsa-miR-513b-5p hsa-miR-335-3p hsa-miR-4298 hsa-miR-19b-1-5p hsa-miR-10b-3p hsa-miR-411-3p hsa-miR-1197 hsa-miR-10a-3p hsa-miR-181a-3p hsa-miR-29b-2-5p hsa-miR-1302 hsa-miR-494-3p hsa-miR-181b-5p hsa-miR-379-3p hsa-miR-136-3p hsa-miR-543 hsa-miR-497-3p hsa-miR-4307
hsa-miR-302c-3p hsa-miR-320a-3p hsa-miR-4262 hsa-miR-3143 hsa-miR-548g-3p hsa-miR-495-3p hsa-miR-99a-3p hsa-miR-181d-5p hsa-miR-125b-2-3p hsa-miR-1915-3p hsa-miR-320b hsa-miR-30e-3p
